Organism: Rattus norvegicus
Source: Gene Ontology annotations
Aspect: biological process
Further genes annotated only to more specific terms: 679
Evidence codes: IDA direct assay; IEA electronic annotation; IMP mutant phenotype; ISO sequence orthology; ISS sequence or structural similarity

Genes annotated directly (12):
- Bcl6 (BCL6, transcription repressor): acts upstream of or within, ISO
- Cavin1 (caveolae associated protein 1): involved in, ISS; ISO
- Ccdc25 (coiled-coil domain containing 25): involved in, IEA; ISO
- Cfap20 (cilia and flagella associated protein 20): involved in, ISS; ISO
- Cfl1 (cofilin 1): involved in, IMP PMID:24214978
- Cldn7 (claudin 7): involved in, IDA PMID:19276185
- Duoxa2 (dual oxidase maturation factor 2): involved in, IEA; ISO
- Epcam (epithelial cell adhesion molecule): involved in, IDA PMID:19276185
- Ntn1 (netrin 1): involved in, IDA PMID:23453953
- Pdpn (podoplanin): acts upstream of or within, ISO
- Slc26a5 (solute carrier family 26 member 5): involved in, IDA PMID:11274441
- Trim32 (tripartite motif-containing 32): involved in, IEA; ISO

Genes annotated directly: involved in, ISO (8):
- Ccl19 (C-C motif chemokine ligand 19)
- Akt2 (AKT serine/threonine kinase 2)
- Map2k2 (mitogen activated protein kinase kinase 2)
- Ccl21 (C-C motif chemokine ligand 21)
- Duox2 (dual oxidase 2)
- Duox1 (dual oxidase 1)
- Csf1r (colony stimulating factor 1 receptor)
- Twist1 (twist family bHLH transcription factor 1)

GO term: positive regulation of cell motility
Any process that activates or increases the frequency, rate or extent of cell motility.
Identifier: GO:2000147
Synonyms: positive regulation of cell locomotion; positive regulation of movement of a cell
Parent terms: is a positive regulation of locomotion; is a positive regulation of cellular process; is a regulation of cell motility
Regulates: positively regulates cell motility
Child terms with annotated genes: positive regulation of cell migration (673); positive regulation of cilium-dependent cell motility (16)
